# Ras protein signal transduction

Organism: Saccharomyces cerevisiae S288C
Source: Gene Ontology annotations
Aspect: biological process
Evidence codes: IBA biological aspect of ancestor; IDA direct assay; IEA electronic annotation; IGI genetic interaction; IMP mutant phenotype

An intracellular signaling cassette in which a small monomeric GTPase of the Ras subfamily relays a signal.

Genes annotated directly (10):
- BMH1 (14-3-3 family protein BMH1): involved in, IGI with BMH2 PMID:9215628; IEA
- BMH2 (14-3-3 family protein BMH2): involved in, IGI with BMH1 PMID:9215628; IEA
- CDC25 (Ras family guanine nucleotide exchange factor CDC25): involved in, IMP PMID:1849965; IDA PMID:9047390; IMP PMID:9047390; IBA
- CYR1 (adenylate cyclase): involved in, IGI with RAS2 PMID:2934138; IGI with RAS1 PMID:2934138
- ERI1 (Eri1p): involved in, IMP PMID:12832483
- RPI1 (Rpi1p): involved in, IMP PMID:1649384
- SRV2 (adenylate cyclase-binding protein): involved in, IMP PMID:9774417
- TPK1 (cAMP-dependent protein kinase catalytic subunit TPK1): involved in, IMP PMID:2823100; IGI with CYR1 PMID:3036373; IGI with CDC25 PMID:3036373; IGI with RAS2 PMID:3036373; 2 more
- TPK2 (cAMP-dependent protein kinase catalytic subunit TPK2): involved in, IGI with CYR1 PMID:3036373; IGI with CDC25 PMID:3036373; IGI with RAS2 PMID:3036373; IGI with RAS1 PMID:3036373; 1 more
- TPK3 (cAMP-dependent protein kinase catalytic subunit TPK3): involved in, IGI with CYR1 PMID:3036373; IGI with CDC25 PMID:3036373; IGI with RAS2 PMID:3036373; IGI with RAS1 PMID:3036373; 1 more

Genes annotated directly: involved in, IBA (5):
BUD5, ETP1, RAS2, RAS1, LTE1

Identifier: GO:0007265
Synonyms: Ras mediated signal transduction
Parent terms: is a small GTPase-mediated signal transduction
